Organism: Homo sapiens
Source: miEAA, miRPathDB GO Biological process mature

microRNAs (4):
hsa-miR-138-5p, hsa-miR-199a-5p, hsa-miR-34a-3p, hsa-miR-449a

microRNA set: acylglycerol homeostasis
